Zbtb10
Mus musculus, miEAA, NPInter mature

microRNAs (28):
- mmu-miR-194-5p
- mmu-miR-6419
- mmu-miR-6353
- mmu-miR-16-1-3p
- mmu-miR-6342
- mmu-miR-494-3p
- mmu-miR-361-5p
- mmu-miR-1907
- mmu-miR-103-3p
- mmu-miR-539-3p
- mmu-miR-195a-5p
- mmu-miR-212-3p
- mmu-miR-15b-3p
- mmu-miR-327
- mmu-miR-15a-3p
- mmu-miR-107-3p
- mmu-miR-376b-3p
- mmu-miR-761
- mmu-miR-1906
- mmu-miR-214-3p
- mmu-miR-29b-3p
- mmu-miR-322-3p
- mmu-miR-29c-3p
- mmu-miR-383-5p
- mmu-miR-195b
- mmu-miR-298-5p
- mmu-miR-29a-3p
- mmu-miR-497a-5p
